GO term: histone reader activity
Species: Mus musculus
Database: Gene Ontology annotations
Description: A chromatin adaptor activity that brings together a protein and a specific form of histone, either modified by a post-translational modification, or the unmodified form. Histone readers have roles in many processes, including in centromere function or in modulating the accessibility of cis-regulatory regions to the transcription machinery.
Identifier: GO:0140566
Synonyms: histone reader
Parent terms: is a chromatin-protein adaptor activity
Child terms with annotated genes: ubiquitin-modified histone reader activity (7); histone H3 reader activity (93); histone H4 reader activity (18); unmodified histone reader activity (1); histone H1 reader activity (4)
Aspect: molecular function
Evidence codes: EXP inferred from experiment; IBA biological aspect of ancestor; IDA direct assay; IEA electronic annotation; IMP mutant phenotype; IPI physical interaction; ISO sequence orthology; ISS sequence or structural similarity; NAS non-traceable author statement; TAS traceable author statement

Genes annotated directly (20):
- Brd1 (bromodomain containing 1): enables, IDA PMID:21753189; IBA
- Brd3 (bromodomain containing 3): enables, IBA; IEA; ISO
- Brd4 (bromodomain containing 4): enables, IDA PMID:29379197; IBA
- Brd9 (bromodomain containing 9): enables, ISS; IBA; ISO
- Cbx5 (chromobox 5): enables, IDA PMID:16127177; IPI with PR:000045397 (has input PR:000045397) PMID:16127177
- Chd1l (chromodomain helicase DNA binding protein 1-like): enables, ISS; IEA; ISO
- Ep300 (E1A binding protein p300): enables, ISO
- Hdgfl2 (HDGF like 2): enables, IEA
- Ing2 (inhibitor of growth family, member 2): enables, TAS PMID:21124965
- Mdc1 (mediator of DNA damage checkpoint 1): enables, ISS; IBA; ISO
- Mecp2 (methyl CpG binding protein 2): enables, IMP PMID:17108082; IDA PMID:18511691
- Msl3 (MSL complex subunit 3): enables, ISO
- Msl3l2 (MSL3 like 2): enables, ISO
- Phf14 (PHD finger protein 14): enables, ISS; IBA
- Phip (pleckstrin homology domain interacting protein): enables, ISS; ISO
- Spin1 (spindlin 1): enables, IDA PMID:39294378; IEA; ISO
- Stk38 (serine/threonine kinase 38): enables, ISS; IEA; ISO
- Taf1 (TATA-box binding protein associated factor 1): contributes to, ISO | enables, ISO
- Tonsl (tonsoku-like, DNA repair protein): enables, ISS; ISO
- Zcwpw1 (zinc finger, CW type with PWWP domain 1): enables, IDA PMID:32374261

Genes annotated directly: enables, IBA (10):
Brd2, Brd7, Brdt, Brpf1, Brpf3, Jade1, Jade2, Jade3, Mllt10, Wdr5

Genes annotated directly: enables, IEA; ISO (5):
Atad2b, Pih1d1, Thap7, Trp53bp1, Yeats2

Complexes and other annotated entities (3):
- General transcription factor complex TFIID: enables, NAS PMID:19308322
- NoRC chromatin remodelling complex: enables, EXP PMID:16085498
- General transcription factor complex TFIID, Taf4b variant: enables, NAS PMID:19308322

Further genes annotated to more specific terms (97):
Gm29049, Gm21778, Baz2a, Chd1, Gm20914, Il6, Mllt3, Fgf2, Cbx2, Atrx, Gm21719, Dppa3, Ssty1, Spin4, Ncapg2, Cbx8, Mbtd1, Rnf169, Tnrc18, Gm21812, Gm20873, Zmynd8, Cbx1, Tnf, Phf1,
Phf8, Mphosph8, Ccdc38, L3mbtl1, Suv39h2, Setdb1, Pygo1, Chd8, Morc4, Ttll12, Pwp1, Trim24, Taf7, Gm21118, Sgf29, Zmynd11, Gm20834, Zcwpw2, Fmr1, Chd5, Ing5, Pwwp2a, Rag2, Gm20815, Spin2g,
Uhrf1, L3mbtl2, Cbx4, Dnmt1, Gm20918, Morc3, Spin2f, Ing3, Spin2d, Kmt2e, Gm20830, Phf19, Gm21874, Uimc1, Usp15, Dpf2, Cbx3, Cdyl, Gm21721, Kdm4a, Gm21310, Jarid2, Tdrd3, Pou5f1, Taf3,
Mtf2, Yeats4, Msh6, Gm21854, Cdyl2, Ing4, Dnajc2, Cbx7, Cxxc1, Ing1, Lrwd1, H1f2, Spin2c, Suz12, Gm20825, Phf13, Gm20821, Hltf, Suv39h1, Phf2, Gm28171, Spin2e
